JAK2 (Janus kinase 2)
Homo sapiens, KEA3, ARCHS4.coexp library

Content: genes co-expressed with the kinase across public RNA-seq samples

Co-expressed genes (300):
ACAP2, ACSL1, ACTR2, ADA2, ADCY7, ADGRE1, ADGRE2, ADGRE3, ADGRE5, ADIPOR1, AHNAK, AKAP13, AKNA, ALOX5, AOAH, APAF1, APOBEC3A, APOBR, APOL3, APOL6, AQP9, ARAP1, ARHGAP25, ARHGAP26, ARHGAP30,
ARRB2, ATM, ATP11B, BACH1, BAZ1A, BLTP1, BMP2K, BNIP3L, BTK, BTN3A1, CASP1, CASP4, CASP5, CCR1, CCR2, CD1D, CD274, CD302, CD53, CFLAR, CFP, CHST15, CIITA, CLEC12A, CLEC4A,
CLEC4D, CLEC4E, CLEC7A, CMTM6, CPPED1, CR1, CSF2RB, CTSS, CXCR2P1, CYBB, CYTH1, CYTH4, DAPP1, DCAF12, DDX60, DDX60L, DENND3, DMXL2, DOCK10, DOCK11, DOCK2, DOCK8, DPYD, DYSF, EHBP1L1,
ELF1, ELF4, EMILIN2, EPB41, EPSTI1, ERAP1, ERBIN, EVI2B, F13A1, FAM78A, FCER1G, FCGR1BP, FCGR2C, FCN1, FERMT3, FGD2, FGL2, FGR, FLI1, FMNL1, FPR2, FYB1, GBP1, GBP2, GBP4,
GBP5, GCA, GIMAP8, GLT1D1, GMIP, GPCPD1, GRAP2, GVINP1, HACD4, HCK, HCLS1, HEMGN, HERC1, HIPK3, HK3, HLA-DMB, HLA-DPA1, HLA-DPB1, HLA-DRA, HLA-E, IFIH1, IFIT3, IGF2R, IGSF6, IL10RA,
IL17RA, IL6R, IQGAP1, IRAK3, IRF2, ITGA4, ITGAM, ITGAX, ITGB2, ITM2B, JAML, KAT2B, KCNE3, KDM7A, KLF13, LAPTM5, LCP1, LCP2, LGALS9, LILRA1, LILRA6, LILRB1, LILRB2, LILRB3, LNPEP,
LRRK2, LYN, LYST, LYZ, MAP3K1, MAP3K2, MAP3K3, MAP3K5, MAPK14, MARCHF1, MARCHF8, MAX, MBD2, MBNL1, MCL1, MCTP2, MED13L, MEFV, MEGF9, MKRN1, MNDA, MPEG1, MPP1, MS4A6A, MX2,
MXD1, MYO1F, MYO1G, NAIP, NAMPT, NBEAL2, NCF1, NCF1B, NCF2, NCOA4, NIBAN1, NIN, NLRC4, NOD2, OAS2, OGFRL1, OSBPL8, P2RY13, PARP12, PARP14, PARP8, PARVG, PCGF5, PCNX1, PICALM,
PIK3AP1, PIK3CG, PILRA, PLBD1, PLCB2, PLEK, PLEKHO1, PLXDC2, PLXNC1, PPM1A, PREX1, PRKCB, PRKCD, PSTPIP2, PTAFR, PTK2B, PTPRC, PTPRE, PTPRJ, RASA3, RASSF2, RESF1, RGS18, RIOK3, RIPOR2,
RNF149, RNF169, RNF19B, RNF213, RSAD2, SAMD9, SAMD9L, SAMHD1, SETX, SIRPB1, SIRPB2, SKAP2, SLC12A6, SLC25A37, SLC6A6, SLFN14, SMAP2, SMARCA2, SMCHD1, SNCA, SORL1, SOS2, SP1, SP110, SPATA20P1,
SPG11, SRGN, SSH2, STAT1, STAT5B, STAT6, STK10, STK4, STX11, SUSD1, SYK, TAP1, TAP2, TBXAS1, TCP11L2, TEP1, TET2, TFEC, THEMIS2, TLN1, TLR1, TLR2, TLR4, TLR6, TLR8,
TMEM140, TMEM154, TNFAIP2, TNFRSF1B, TNFSF10, TRANK1, TRIM22, TRIM58, TRIP12, TUT7, TXNIP, TYMP, USP12, USP15, UTRN, VNN2, VPS13C, WDFY4, WIPF1, XAF1, XK, XRN1, ZBTB34, ZDHHC4P1, ZNRF2
